Organism: Homo sapiens
Source: miEAA, GO Annotations indirect mature

microRNAs (10):
- hsa-miR-1-3p
- hsa-miR-155-5p
- hsa-miR-16-5p
- hsa-miR-204-5p
- hsa-miR-4282
- hsa-miR-4323
- hsa-miR-4632-3p
- hsa-miR-4758-3p
- hsa-miR-500b-3p
- hsa-miR-708-5p

microRNA set: clustering of voltage-gated sodium channels (GO:0045162)
